Organism: Homo sapiens
Source: MSigDB 2026.2.Hs, GO biological process

Members (14):
ARMC1 ATCAY CLUH DNM1L EPCIP HAP1 KAT2A LRRK2 MAPT MSTO1 MTM1 PKD1 TRAK1 TRAK2

Set: GOBP_MITOCHONDRION_DISTRIBUTION
mitochondrion distribution
Exact source: GO:0048311
